# primary coenzyme Q10 deficiency 8

Organism: Caenorhabditis elegans
Source: Alliance of Genome Resources disease annotations
Evidence codes: IEA electronic annotation

A primary coenzyme Q10 deficiency that has material basis in an autosomal recessive mutation of the COQ7 gene on chromosome 16p12.3.

Associated genes (1):
- clk-1 (NADPH-dependent 3-demethoxyubiquinone 3-hydroxylase, mitochondrial): implicated via orthology, IEA based on CAT5 (Sce), COQ7 (Hsa)

Identifier: DOID:0070245
Synonyms: coenzyme Q10 deficiency-8; COQ10D8
Parent terms: is a coenzyme Q10 deficiency disease
